Organism: Mus musculus
Source: miEAA, miRTarBase mature

microRNAs (1):
mmu-miR-124-3p

microRNA set: Skp2
